Organism: Caenorhabditis elegans
Source: Gene Ontology annotations
Aspect: biological process
Evidence codes: IEA electronic annotation

Genes annotated directly: involved in, IEA (4):
- cpx-2 (ComPleXin (synaptic protein) homolog)
- cpx-1 (Putative complexin-1)
- unc-17 (Vesicular acetylcholine transporter unc-17)
- stn-1 (Syntrophin-1)

Further genes annotated to more specific terms (42):
- snt-6 (C2 domain-containing protein)
- snt-4 (C2 domain-containing protein)
- snt-2 (Synaptotagmin 2)
- snt-1 (C2 domain-containing protein;Synaptotagmin-1)
- snt-5 (C2 domain-containing protein)
- dnj-14 (J domain-containing protein)
- snt-3 (C2 domain-containing protein)
- ric-4 (Synaptosomal-associated protein)
- hipr-1 (Huntington interacting protein related 1)
- unc-47 (Vesicular GABA transporter)
- unc-64 (Syntaxin-1A homolog)
- mod-5 (Transporter)
- unc-10 (Rab-3-interacting molecule unc-10)
- vglu-2 (Major facilitator superfamily (MFS) profile domain-containing protein)
- aex-4 (t-SNARE protein aex-4)
- ric-7 (CRAL-TRIO domain-containing protein;DUF1336 domain-containing protein;uncharacterized protein)
- snf-6 (Sodium-dependent acetylcholine transporter)
- eat-4 (Major facilitator superfamily (MFS) profile domain-containing protein;putative vesicular glutamate transporter eat-4)
- mfsd-6 (Major facilitator superfamily associated domain-containing protein)
- rbf-1 (Rabphilin-1)
- rab-5 (small monomeric GTPase)
- rab-10 (Ras-related protein Rab-10)
- uncp-18 (Syntaxin-binding protein 1)
- snap-29 (Soluble NSF attachment protein 29)
- unc-31 (Calcium-dependent secretion activator)
- lin-7 (Protein lin-7 homolog)
- best-1 (Bestrophin homolog 1)
- DH11.5 (C2 domain-containing protein)
- dat-1 (Sodium-dependent dopamine transporter)
- fat-3 (Delta(6)-fatty-acid desaturase fat-3;Fatty acid desaturase domain-containing protein)
- pkc-1 (Protein kinase C;Protein kinase C-like 1B)
- cat-1 (Major facilitator superfamily (MFS) profile domain-containing protein)
- snb-1 (Synaptobrevin-1)
- unc-18 (Acetylcholine regulator unc-18)
- T27E4.1 (C2 domain-containing protein)
- vglu-3 (putative vesicular glutamate transporter vglu-3)
- dhhc-14 (Palmitoyltransferase)
- egl-21 (Carboxypeptidase E)
- cla-1 (Protein clarinet)
- snpn-1 (SNAPIN protein homolog)
- unc-13 (Phorbol ester/diacylglycerol-binding protein unc-13;Protein kinase C)
- snn-1 (ATP-grasp domain-containing protein)

GO term: neurotransmitter transport
The directed movement of a neurotransmitter into, out of or within a cell, or between cells, by means of some agent such as a transporter or pore. Neurotransmitters are any chemical substance that is capable of transmitting (or inhibiting the transmission of) a nerve impulse from a neuron to another cell.
Identifier: GO:0006836
Parent terms: is a transport
Child terms with annotated genes: neurotransmitter uptake (4); neurotransmitter secretion (35); neurotransmitter loading into synaptic vesicle (5)
